ELETRIPTAN
Homo sapiens, DGIdb

Targets (6):
- CYP2D6 (cytochrome P450 family 2 subfamily D member 6 (gene/pseudogene)): PharmGKB
- HTR1A (5-hydroxytryptamine receptor 1A): agonist; GuideToPharmacology
- HTR1B (5-hydroxytryptamine receptor 1B): agonist; ChEMBL, GuideToPharmacology, TEND, TTD
- HTR1D (5-hydroxytryptamine receptor 1D): agonist; ChEMBL, GuideToPharmacology, TEND, TTD, TdgClinicalTrial
- HTR1E (5-hydroxytryptamine receptor 1E): agonist; GuideToPharmacology
- HTR1F (5-hydroxytryptamine receptor 1F): agonist; ChEMBL, GuideToPharmacology
